X-linked agammaglobulinemia with growth hormone deficiency
Homo sapiens, DisGeNET, all sources

UMLS: C0472813
Class: Disease or Syndrome

Score 0.3 or more (2):
BTK, ELF4

Score below 0.1, mostly text-mined (11):
ARR3, CASR, CXADR, PRKAR1A, SPG7, NR1I3, TRIM13, IGHV1-69, IGHJ3, IGHD3-16, CXADRP1
